microRNA set: Hspa5
Species: Mus musculus
Database: miEAA, NPInter mature

microRNAs (21):
mmu-miR-1902, mmu-miR-181d-5p, mmu-miR-691, mmu-miR-543-3p, mmu-miR-181a-5p, mmu-miR-16-1-3p, mmu-miR-181b-5p, mmu-miR-674-3p, mmu-miR-148a-3p, mmu-miR-10b-3p, mmu-miR-532-3p, mmu-miR-125a-3p, mmu-miR-1894-3p, mmu-miR-3470b, mmu-miR-378a-3p, mmu-miR-1199-5p, mmu-miR-181c-5p, mmu-miR-337-3p, mmu-miR-125b-2-3p, mmu-miR-150-3p, mmu-miR-338-3p
